# Gastric cancer

Organism: Homo sapiens
Source: miEAA, MNDR precursor

microRNAs (216):
hsa-let-7a-1, hsa-let-7a-2, hsa-let-7a-3, hsa-let-7b, hsa-let-7c, hsa-let-7d, hsa-let-7e, hsa-let-7f-1, hsa-let-7f-2, hsa-let-7g, hsa-let-7i, hsa-mir-1-1, hsa-mir-100, hsa-mir-101-1, hsa-mir-103a-1, hsa-mir-103a-2, hsa-mir-106a, hsa-mir-106b, hsa-mir-107, hsa-mir-10a, hsa-mir-10b, hsa-mir-122, hsa-mir-1228, hsa-mir-125b-1, hsa-mir-126,
hsa-mir-127, hsa-mir-1271, hsa-mir-128-2, hsa-mir-1297, hsa-mir-1298, hsa-mir-1303, hsa-mir-130a, hsa-mir-132, hsa-mir-133a-1, hsa-mir-133b, hsa-mir-134, hsa-mir-135a-1, hsa-mir-135a-2, hsa-mir-135b, hsa-mir-136, hsa-mir-137, hsa-mir-141, hsa-mir-143, hsa-mir-144, hsa-mir-145, hsa-mir-146a, hsa-mir-146b, hsa-mir-147a, hsa-mir-148a, hsa-mir-148b,
hsa-mir-149, hsa-mir-150, hsa-mir-152, hsa-mir-154, hsa-mir-155, hsa-mir-15b, hsa-mir-16-1, hsa-mir-17, hsa-mir-181a-1, hsa-mir-181a-2, hsa-mir-181b-1, hsa-mir-181b-2, hsa-mir-181c, hsa-mir-181d, hsa-mir-182, hsa-mir-183, hsa-mir-185, hsa-mir-187, hsa-mir-18a, hsa-mir-18b, hsa-mir-191, hsa-mir-192, hsa-mir-194-1, hsa-mir-195, hsa-mir-196a-1,
hsa-mir-196b, hsa-mir-197, hsa-mir-19a, hsa-mir-19b-1, hsa-mir-19b-2, hsa-mir-200b, hsa-mir-200c, hsa-mir-203a, hsa-mir-204, hsa-mir-205, hsa-mir-206, hsa-mir-208a, hsa-mir-208b, hsa-mir-20a, hsa-mir-20b, hsa-mir-21, hsa-mir-211, hsa-mir-212, hsa-mir-214, hsa-mir-215, hsa-mir-216a, hsa-mir-216b, hsa-mir-217, hsa-mir-218-2, hsa-mir-22,
hsa-mir-221, hsa-mir-222, hsa-mir-223, hsa-mir-224, hsa-mir-2392, hsa-mir-23a, hsa-mir-23b, hsa-mir-25, hsa-mir-26a-1, hsa-mir-26b, hsa-mir-27a, hsa-mir-27b, hsa-mir-28, hsa-mir-29a, hsa-mir-29b-1, hsa-mir-29b-2, hsa-mir-29c, hsa-mir-301a, hsa-mir-302b, hsa-mir-302f, hsa-mir-30a, hsa-mir-30b, hsa-mir-30c-1, hsa-mir-30c-2, hsa-mir-30d,
hsa-mir-30e, hsa-mir-31, hsa-mir-3129, hsa-mir-3174, hsa-mir-32, hsa-mir-320a, hsa-mir-326, hsa-mir-335, hsa-mir-338, hsa-mir-339, hsa-mir-33b, hsa-mir-340, hsa-mir-345, hsa-mir-34a, hsa-mir-34b, hsa-mir-34c, hsa-mir-367, hsa-mir-373, hsa-mir-374a, hsa-mir-375, hsa-mir-376c, hsa-mir-377, hsa-mir-378a, hsa-mir-379, hsa-mir-381,
hsa-mir-421, hsa-mir-422a, hsa-mir-425, hsa-mir-429, hsa-mir-4317, hsa-mir-4455, hsa-mir-449a, hsa-mir-449c, hsa-mir-451a, hsa-mir-454, hsa-mir-455, hsa-mir-483, hsa-mir-484, hsa-mir-492, hsa-mir-495, hsa-mir-497, hsa-mir-503, hsa-mir-506, hsa-mir-519d, hsa-mir-532, hsa-mir-543, hsa-mir-544a, hsa-mir-545, hsa-mir-551b, hsa-mir-558,
hsa-mir-561, hsa-mir-564, hsa-mir-575, hsa-mir-577, hsa-mir-585, hsa-mir-589, hsa-mir-592, hsa-mir-598, hsa-mir-599, hsa-mir-601, hsa-mir-613, hsa-mir-622, hsa-mir-625, hsa-mir-629, hsa-mir-630, hsa-mir-638, hsa-mir-644a, hsa-mir-646, hsa-mir-647, hsa-mir-650, hsa-mir-652, hsa-mir-658, hsa-mir-663a, hsa-mir-675, hsa-mir-7-1,
hsa-mir-7-2, hsa-mir-708, hsa-mir-718, hsa-mir-761, hsa-mir-802, hsa-mir-874, hsa-mir-9-1, hsa-mir-92a-1, hsa-mir-92a-2, hsa-mir-93, hsa-mir-937, hsa-mir-940, hsa-mir-96, hsa-mir-98, hsa-mir-99a, hsa-mir-99b
